response to alkaline pH
Mus musculus, Gene Ontology annotations

Any process that results in a change in state or activity of a cell or an organism (in terms of movement, secretion, enzyme production, gene expression, etc.) as a result of a pH stimulus with pH > 7. pH is a measure of the acidity or basicity of an aqueous solution.

Identifier: GO:0010446
Synonyms: response to basic pH
Parent terms: is a response to pH
Child terms with annotated genes: cellular response to alkaline pH (4)
Aspect: biological process
Evidence codes: IEA electronic annotation; ISO sequence orthology

Genes annotated directly (1):
- Acer1 (alkaline ceramidase 1): involved in, IEA; ISO

Further genes annotated to more specific terms (4):
- Insrr (insulin receptor-related receptor)
- Gh (growth hormone)
- Kcnk4 (potassium channel, subfamily K, member 4)
- Icmt (isoprenylcysteine carboxyl methyltransferase)
